Transcription factor: L3MBTL4 (L3MBTL histone methyl-lysine binding protein 4)
Species: Homo sapiens
Database: ChEA3 tissue library, fibroblast
Content: genes co-expressed with the factor in samples of this tissue

Co-expressed genes (300):
ZBP1, MTHFR, PRG2, RHBG, MTCO1P53, LAX1, UPB1, EEF1DP3, CD38, MTND2P24, POLR3K, RP11-1109M24.13, HES2, CCNP, NPAP1P2, GALNT9, SLC9A4, NAP1L6P, UROS, LAG3, APEX2, PNISR, MAGEA10, TBC1D20, LAMC3,
RP11-820K3.3, KCNT1, ZNF101, DOCK8-AS1, SLC25A41, RP4-796I17.5, SYT17, RP11-574E24.3, AC113404.1, PRKCZ, ZNF587B, FYB2, NEDD8-MDP1, HEATR4, EFCAB5, NICN1, WDR59, LILRA2, DNAAF10, VAX1, HNF4G, RADIL, CLDN19, BIVM, SLC37A3,
SVOP, PSMB7, GIMAP2, COQ4, CTD-2528L19.3, BTNL9, ADGRF2P, POLR2M, UNGP1, PCDH11Y, HGSNAT, ZNF577, ZNF704, DGCR8, RP11-542C16.2, TMEM116, CRYGS, OR10V3P, CLNK, ANG, TBX19, PLA2G6, ZNF575, RP11-209M4.1, SLC19A4P,
GEMIN6, OLA1P2, PHF12, PADI4, KLB, RP11-58E21.1, FHIP2A, CASQ1, PEX16, SPMIP8, KREMEN1, GSDMA, NMNAT1, SERBP1P1, SLC35G5, KCNAB3, GPR65, F8A1, APOBEC3A, NIBAN3, SLAMF6, ERICH3, SLC3A1, FBXO46, PCDHA9,
MAST1, LRTM2, GOLGA8B, STEEP1, EIF1AD, CCDC30, MGC2752, DHFR2, RP11-809N15.3, RPSAP36, C19orf25, PTK6, TESC, TMC7, CCZ1B, CNGA1, BRCA1, AGPAT4, HSPD1P6, PLA2G4E, RP11-428G5.7, ZNF670-ZNF695, FANCE, RUSC1, IQANK1,
WDR73, AD000671.6, PLEKHG3, CEP135, ACSBG1, MALSU1, WDR7, DENND4C, TOX3, OR7E94P, RP11-791G16.2, NUFIP1, PALM, CEACAM8, BICRA, STX8, RBM3, PLA2G2C, SPG7, NUDT6, RSU1P2, SH2D3A, TAC4, MIA2, SLA2,
MC2R, ATP5MF, MYO18A, MRPL48, SSX5, NLRP8, RP11-331G2.6, ATP2B2, ZBTB3, KLF5, EXO5, KIAA1614, CTD-2192J16.17, GOLGA8R, AARD, RP11-1109M24.14, TMEM145, KCTD19, EXOC3L4, PDHX, NME6, BDH1, CDC20B, ICAM2, RP11-570L14.1,
PRKN, ADGRD2, CCDC122, SRL, DNAH17, KCNG4, MYL10, ARHGAP42P4, CCDC28A-AS1, UBE2L5, MED15P9, CRACR2A, TMPRSS11BNL, PRKXP1, MRPS31P5, KLHL26, BHMT2, BCAM, C19orf47, BORCS7, LRRC36, SUN3, GSTT4, SPN, NBPF11,
RPL26P19, SCN1A, RP1-217P22.2, CARD14, OCLN, FHIT, ARHGAP42P5, SENP8, NLRP12, ATP6V0D2, MAX, BPIFB1, OTUD6A, LRRC25, XRN2, APELA, ABO, ZNF232, PLEKHD1, ELAVL2, TUBB4A, RSPO1, LMX1B, B3GALT5, DNAJC12,
DNAH2, ANKRD44, RPL21P122, MORN1, C1orf167, ZNF257, RP11-208P4.1, KCNB1, AUNIP, SIN3B, CTD-2179L22.1, UFC1, ZNF829, H3P16, LSAMP, ASCC3, MSH5, MILR1, RP11-339B9.1, PXMP4, SNRK, ZC3H12B, ZNF644, SDE2, FAM153B,
RP11-270M14.1, LYPD5, STKLD1, KLHL8, PTCD2, CLEC3A, AP003068.18, SLC26A8, TMC4, CLN3, ANKRD26, CYP8B1, CTD-3088G3.8, PDE1B, CA5A, NRDE2, RP13-130D24.1, ZNF713, NPAP1P3, FRRS1L, HRK, ARHGAP28, GGT6, HHLA2, LINC03042,
CDPF1, RP11-44D5.1, AC129778.2, PNPLA2, LYL1, CIMIP5, TMEM108, SMPD3, DDX50P1, TEX11, NOTCH4, CATSPERB, EMP2, C2orf92, MANSC1, PRKRA, CYP2B6, GMFG, ZNF621, RPH3AL, CALM1, FAIM, CDH7, RPS6KA5, PLA2G4C
